PMC3766266-1476-4598-12-70-S2.xlsx-McArdleWilzén 13 Down-Gene ID
Homo sapiens, Enrichr library Rummagene signatures

Study: PMC3766266
Set type: gene sets mined from supplementary tables of open-access papers
Resource: https://rummagene.com/

Labelled down (933):
AAK1 ABLIM3 ACHE ACOT7 ACP2 ACTB ACTL6B ACTR10 ACTR1A ACVR1B ACYP2 ADARB1 ADCY1 ADD1 ADD2 ADGRB2 ADRB2 AGO3 AGPAT1 AGRN AHDC1 AHI1 AHR AK1 AK5
AKAP6 AKAP7 AKIRIN1 AKR1C1 AKR1C2 AKR1C3 AKR1C4 AKT3 ALCAM ALDH3A2 ALDOC AMIGO2 AMPH ANK1 ANK3 ANKMY2 ANKRD6 AP2A2 AP3B2 APBA2 APBB1 APC APLNR APLP1 APOD
APOE APOL1 APOL2 APP ARF3 ARF5 ARHGAP1 ARHGDIB ARHGEF10L ARHGEF11 ARHGEF3 ARHGEF9 ARID1A ARL3 ARL6IP5 ARMCX3 ARPC5 ARPP19 ASB8 ASIC1 ASIC2 ASTN1 ASTN2 ATAT1 ATMIN
ATN1 ATP13A2 ATP1A3 ATP1B1 ATP2A3 ATP2B4 ATP5IF1 ATP6AP2 ATP6V0A1 ATP6V0B ATP6V0C ATP6V0D1 ATP6V0E2 ATP6V1A ATP6V1B2 ATP6V1E1 ATP6V1G2 ATP6V1H ATP8A2 ATP9A ATXN1 AURKAIP1 B2M B3GAT1 B4GALT2
B4GALT5 BACE1 BAD BASP1 BAZ2B BBLN BBS9 BCL10 BEND5 BICD1 BICRAL BLCAP BLVRA BNIP3L BRD4 BSCL2 BSDC1 BST2 BTBD3 BTBD8 C1S C3 CAB39 CACNA2D2 CACNA2D3
CACNB1 CACNB3 CACNG4 CADM1 CADM3 CALY CAMK2B CAMK2G CAMK2N1 CAMTA1 CAP1 CAP2 CAPN1 CAPN2 CAPZB CASD1 CAVIN2 CBX4 CBX7 CCDC28B CCDC88A CCDC92 CCL19 CCL5 CCSER2
CD151 CD2 CD200 CD3D CD44 CD48 CD52 CD59 CD74 CD8A CD9 CDC42 CDC42BPA CDC42EP4 CDH12 CDIPT CDK11A CDK11B CDK5 CDK5R2 CDK9 CDKN2D CELF2 CEP104 CEP170B
CERT1 CHD5 CHGB CHRNA3 CHST1 CHST12 CLCN6 CLCN7 CLEC3B CLIP2 CLIP3 CLPTM1 CLSTN1 CLSTN3 CLTB CLU CMAS CMPK1 CNPPD1 CNR1 CNTFR CNTNAP2 COL6A1 COPA CORO1A
CORO2B COXFA4L2 CPE CRAT CREBL2 CRIP1 CRIP2 CRK CROT CRY2 CRYAB CSDC2 CSPG5 CSRNP2 CSRNP3 CSRP1 CSTPP1 CTNNBIP1 CTNND2 CTSH CTSK CTSO CUEDC1 CUL4B CYB561
CYB5R1 CYB5R3 CYBA CYFIP2 CYLD CYP46A1 CYP51A1 CYTH1 DBH DCLK1 DCN DCTN2 DCTN3 DDAH2 DDX24 DEAF1 DENND1B DENND5B DERA DFFA DGKA DGKD DIPK1A DKK3 DLC1
DMTN DNAJB14 DNAJB2 DNAJC16 DNAJC6 DNAJC8 DNM1 DNM3 DOCK4 DOCK9 DOK4 DPP6 DPYD DPYSL3 DPYSL4 DRAP1 DRD2 DSTYK DTX3 DUSP22 DUSP26 DUSP3 DUSP8 DYNC1H1 DYNC1I1
DYNC1LI2 DYNLRB1 DYNLT3 ECE1 ECEL1 EEF1A2 EFCAB14 EFHD2 EFNB2 EFNB3 EHD4 ELAVL4 ELMO2 ELOVL4 ENG ENO2 ENTPD3 EPB41L1 EPB41L3 EPHA5 EPHB3 EPHX1 EPN2 EPS15 ERC1
ERC2 EXOSC10 EZH1 FADS3 FAIM2 FAM131A FAM131B FAM3C FAXDC2 FBXO2 FBXO42 FBXO9 FGF13 FIS1 FKBP1B FLII FLOT2 FLRT1 FNBP1 FOXJ2 FOXO1 FRS3 FRZB FSCN1 FUCA1
FXYD5 FXYD6 FXYD6P3 FXYD7 FYN GABARAP GABARAPL1 GABARAPL3 GABBR1 GAP43 GAS7 GATA2 GATAD1 GBP1 GBP2 GBP3 GCH1 GDPD5 GET1 GFRA3 GIMAP4 GLG1 GLYR1 GNAI1 GNAI2
GNAO1 GNAZ GNB1 GNB2 GNB5 GNG3 GNPTAB GNS GPC1 GPR153 GPR161 GPR22 GPX3 GRB10 GRB2 GRINA GRK3 GSDME GSE1 GSK3B GSN GSTK1 HCFC1R1 HECTD3 HIP1
HIPK1 HIVEP2 HK1 HLA-DMA HLA-DRA HLA-DRB1 HLA-DRB3 HLA-DRB4 HLA-DRB5 HMGCL HMOX2 HMX1 HPCAL4 HSD17B7 HSPB1 ICMT IDS IFI27 IFI27L1 IFI27L2 IFIT1 IFIT1B IFITM1 IFITM3 IL10RB
IL13RA1 IL7 ING4 INPP1 INTS11 IPO13 IRF1 IRF2 IRF7 IRF9 ISCU ISG15 ITGA7 ITGA8 ITM2A ITM2B ITM2C JAK1 JCAD JUN JUND JUP KCNAB2 KCNB1 KCND2
KCNK10 KCNMB4 KCTD2 KHDRBS1 KIAA0513 KIAA0930 KIDINS220 KIF1A KIF1B KIF3A KIF3B KIF3C KIF5C KIFAP3 KLC1 KLC2 KLF11 KLF7 KLHDC8A KLHL22 KLRC4-KLRK1 KLRK1 KPNA6 KRAS L1CAM
LAMA4 LASP1 LEF1 LEPROT LGALS8 LIN7B LIN7C LMBR1L LMBRD1 LPCAT4 LRP8 LRRC41 LRRC47 LRRFIP1 LRRFIP2 LRRN3 LRRTM4 LTB LYST MACF1 MAGED2 MAGI2 MAOA MAP1A MAP1LC3B
MAP1LC3B2 MAP2 MAP2K4 MAP3K12 MAP3K3 MAP7 MAP7D1 MAPK1 MAPK3 MAPK8IP1 MAPK8IP2 MAPK8IP3 MAPK9 MAPRE2 MAPRE3 MAPT MARCKS MARCKSL1 MAST2 MAX MBP MCF2L ME1 MEAF6 MED13L
MED21 MED8 MFN2 MGAT3 MGAT4B MGAT4C MGST3 MINK1 MKRN1 MKRN4P MLLT11 MMP15 MOAP1 MORF4L1 MPC2 MPP2 MPP3 MPZL1 MSN MTCH1 MTMR9 MTSS1 MX1 MX2 MXRA7
NACAD NADK NAGK NAV3 NCAM1 NCDN NCOR2 NDFIP1 NDRG2 NDRG3 NDRG4 NEBL NECAP1 NECTIN3 NFYC NIT1 NKAIN1 NLRP1 NMRK1 NOC2L NPFF NR3C1 NRAS NRCAM NRG1
NRP1 NRP2 NRSN2 NRXN2 NSFL1C NSG1 NSG2 NTAN1 NTRK1 NUCB1 NXF1 OAT OAZ2 OPTN ORAI2 OSBPL10 OSBPL3 OSBPL9 OSTF1 OSTM1 P4HA2 PAFAH1B1 PAK3 PAK5 PALM
PALM2AKAP2 PANK4 PARK7 PBX1 PCBD1 PCDH7 PCLO PCNX2 PCSK1N PCYOX1 PDE2A PDE4DIP PDK2 PDP1 PDPK1 PDPK2P PEA15 PEF1 PEG3 PER3 PEX11B PEX14 PGD PHACTR2 PHF1
PHLDB1 PHOX2A PI4KA PI4KB PIGK PIGT PIK3CD PIK3R1 PINK1 PIP4K2A PIP4K2B PITPNA PJA2 PKIA PLAAT3 PLCL1 PLD3 PLEC PLP1 PLVAP PLXNA1 PLXNC1 PMEPA1 PMM1 PMP22
PNMA2 PNMA8A PNMT POLR2A POU2F2 PPCS PPDPF PPIE PPME1 PPP1R12B PPP1R1A PPP1R26 PPP1R9A PPP2CB PPP2R5B PPP3CB PPP3CC PRCC PRCP PRDM2 PRG2 PRKACB PRKAR2B PRKCB PRKCH
PRKCZ PRMT2 PRPH PRR5 PSAP PSMB9 PTGDS PTMS PTN PTP4A2 PTPRA PTPRF PTPRH PTPRN PTPRN2 PUDP PYGB QPCT R3HDM4 RAB11B RAB14 RAB15 RAB2A RAB3B RAB5B
RAB6A RAB6B RAB6C RAB6D RABGAP1L RABGEF1 RABIF RAC1 RAC3 RALA RALGDS RALGPS1 RALY RAMP3 RANGRF RAP1GAP2 RAP2A RAPGEF5 RASSF1 RBFOX1 RBFOX2 RBL2 RCAN1 RCAN2 REEP1
REEP5 RER1 RERE RETREG1 REV3L RFK RFTN1 RGS17 RGS3 RGS4 RGS5 RGS7 RGS9 RHOC RIMS2 RIMS3 RIN2 RND2 RNF10 RNF11 RNF115 RNF19B RNF216 RNF220 ROGDI
RPS6KC1 RRAGC RTL8A RTL8B RTL8C RTN1 RTN2 RTN3 RUBCN RUFY3 RUNDC3A RUNDC3B RUNX1T1 RUSC1 RYBP S100A10 S100A4 S100PBP SAMD14 SARAF SCCPDH SCG2 SCN2A SCN3A SCN3B
SCN9A SCP2 SCPEP1 SCRN1 SDC3 SDF4 SDHB SEC22B SEC61A2 SELENOW SEMA4F SERINC1 SERINC3 SERPINB6 SGSM2 SH3BGRL3 SH3GLB2 SHOC2 SIGIRR SLC15A3 SLC18A1 SLC18A2 SLC27A3 SLC29A1 SLC38A10
SLC6A2 SLC9A6 SLCO2A1 SLCO3A1 SMARCC2 SNAP25 SNN SNPH SNX10 SNX27 SNX3 SOBP SORBS2 SOX4 SP110 SPAG9 SPATS2 SPEN SPIN1 SPOCK1 SPOCK2 SPOP SPTAN1 SPTBN1 SPTBN4
SRPK2 SRR SRSF4 SSBP3 STMN2 STMN4 STOML1 STX12 STX1A STX7 SV2A SYN1 SYN2 SYN3 SYNGR1 SYNGR3 SYT11 SYT17 SYT5 SZRD1 TACC1 TAGLN2 TAGLN3 TAOK3 TAP1
TAPBP TAX1BP1 TBC1D17 TBC1D9 TCAF1 TCEA2 TCF25 TCF7 TCF7L2 TDRD7 TECPR2 TEK TERF2IP TFAP2B TFEB TGOLN2 TH THRA TIMM22 TLE5 TLN2 TMBIM4 TMBIM6 TMCC1 TMEM106B
TMEM11 TMEM151B TMEM160 TMEM222 TMEM255A TMEM50A TMEM50B TMEM59 TMEM59L TMSB10 TMX4 TNFAIP3 TNFSF10 TOLLIP TPPP3 TRAK2 TRAPPC14 TRAPPC3 TRIM2 TRIM3 TRIM36 TRPV2 TSPAN13 TSPAN4 TSPAN5
TTC39A TTLL1 TUBA1A TUBA4A TUBB2A TUBB3 TUBGCP4 TUFT1 TXLNA TXNIP UBE2L6 UBE4B UBR2 UCHL1 UGCG UNKL UPP1 UROD USP33 UTP11 VAMP2 VAMP3 VASP VAT1 VEGFB
VPS13D VWA5A WASHC3 WASL WDR37 WDR47 WIPF2 WIPI2 WSB1 WWP1 YIPF1 YIPF5 YPEL1 YWHAB YWHAH YWHAQ YWHAZ ZBTB16 ZBTB20 ZBTB38 ZC2HC1A ZFAND3 ZFHX4 ZFP36L2 ZFPM2
ZHX2 ZKSCAN1 ZMIZ2 ZNF12 ZNF365 ZNF423 ZNF652 ZNHIT1
